microRNA set: Chromosome UScaf1148
Species: Sus scrofa
Database: miEAA, miRBase Chromosomes precursor

microRNAs (1):
- ssc-mir-7136
